GO0050765 negative regulation of phagocytosis
Homo sapiens, miEAA, miRWalk GO mature

microRNAs (19):
hsa-miR-877-5p, hsa-miR-24-3p, hsa-miR-744-5p, hsa-miR-324-5p, hsa-miR-132-3p, hsa-miR-29b-3p, hsa-miR-296-3p, hsa-miR-324-3p, hsa-miR-21-5p, hsa-miR-196b-5p, hsa-miR-1226-3p, hsa-miR-23b-3p, hsa-miR-633, hsa-miR-124-3p, hsa-miR-1180-3p, hsa-miR-186-5p, hsa-miR-183-5p, hsa-miR-18a-5p, hsa-miR-30c-2-3p
